Transcription factor: E(spl)m8-HLH (Enhancer of split m8, helix-loop-helix)
Organism: Drosophila melanogaster
Source: TFLink, small- and large-scale evidence

Targets (4):
- sc (scute)
- ac (achaete)
- E(spl)m8-HLH (Enhancer of split m8, helix-loop-helix)
- l(1)sc (lethal of scute)
